Organism: Homo sapiens
Source: Harmonizome dataset PFOCR Pathway Figure Associations 2024
Set type: pathway
Association: protein-pathway associations extracted from figures in published literature
Measurement: association by literature curation

Genes (10):
- CD14 (CD14 molecule)
- IRF3 (interferon regulatory factor 3)
- LBP (lipopolysaccharide binding protein)
- MYD88 (MYD88 innate immune signal transduction adaptor)
- RIPK3 (receptor interacting serine/threonine kinase 3)
- TBK1 (TANK binding kinase 1)
- TIRAP (TIR domain containing adaptor protein)
- TLR4 (toll like receptor 4)
- TRAF3 (TNF receptor associated factor 3)
- TRAF6 (TNF receptor associated factor 6)

Gene list: PMC10216531__F1
The fundamental parts of TLR4 signaling (Pathway Figure Optical Character Recognition, )
Study: PMC10216531
Link: https://pfocr.wikipathways.org/figures/PMC10216531__F1.html
